GO term: phosphatidylinositol-4,5-bisphosphate 5-phosphatase activity
Species: Candida albicans SC5314
Database: Gene Ontology annotations
Description: Catalysis of the reaction: 1-phosphatidyl-1D-myo-inositol 4,5-bisphosphate + H2O = 1-phosphatidyl-1D-myo-inositol 4-phosphate + phosphate.
Identifier: GO:0004439
Synonyms: PI(4,5)P2 5-phosphatase activity
Parent terms: is a phosphatidylinositol phosphate 5-phosphatase activity; is a phosphatidylinositol-4,5-bisphosphate phosphatase activity
Aspect: molecular function
Evidence codes: IBA biological aspect of ancestor; IEA electronic annotation

Genes annotated directly (4):
- INP51 (phosphoinositide 5-phosphatase): enables, IBA
- INP52: enables, IBA
- INP54: enables, IBA
- TEP1 (putative phosphatidylinositol-3,4,5-trisphosphate 3-phosphatase): enables, IEA
